# cilium-dependent cell motility

Organism: Danio rerio
Source: Gene Ontology annotations
Aspect: biological process
Evidence codes: IBA biological aspect of ancestor; IEA electronic annotation; IMP mutant phenotype; ISS sequence or structural similarity

Cell motility due to the motion of one or more eukaryotic cilia. A eukaryotic cilium is a specialized organelle that consists of a filiform extrusion of the cell surface. Each cilium is bounded by an extrusion of the cytoplasmic (plasma) membrane, and contains a regular longitudinal array of microtubules, anchored basally in a centriole.

Genes annotated directly (6):
- ccdc39 (coiled-coil domain 39 molecular ruler complex subunit): involved in, IMP PMID:21131972; IBA
- daw1 (dynein assembly factor with WD repeats 1): acts upstream of or within, IMP PMID:20568242 | involved in, IMP PMID:20568242
- dnaaf2 (dynein axonemal assembly factor 2): involved in, IBA; IEA
- drc1 (dynein regulatory complex subunit 1 homolog (Chlamydomonas)): involved in, ISS; IBA
- drc2 (dynein regulatory complex subunit 2): involved in, IBA
- rfx3 (regulatory factor X, 3 (influences HLA class II expression)): involved in, ISS

Further genes annotated to more specific terms (39):
- armc2 (armadillo repeat containing 2)
- cep131 (centrosomal protein 131)
- cfap107 (cilia and flagella associated protein 107)
- cfap157 (cilia and flagella associated protein 157)
- cfap20 (cilia and flagella associated protein 20)
- cfap206 (cilia and flagella associated protein 206)
- cfap43 (cilia and flagella associated protein 43)
- cfap46 (cilia and flagella associated protein 46)
- cfap61 (cilia and flagella associated protein 61)
- cfap65 (cilia and flagella associated protein 65)
- cfap68 (cilia and flagella associated protein 68)
- dnaaf11 (dynein axonemal assembly factor 11)
- dnah1 (dynein, axonemal, heavy chain 1)
- dnah10 (dynein axonemal heavy chain 10)
- dnah12 (dynein, axonemal, heavy chain 12)
- dnah3 (dynein axonemal heavy chain 3)
- drc4 (dynein regulatory complex subunit 4)
- drc7 (dynein regulatory complex subunit 7)
- drc9 (dynein regulatory complex subunit 9)
- dzip1 (DAZ interacting zinc finger protein 1)
- efhb (EF-hand domain family, member B)
- iqub (IQ motif and ubiquitin domain containing)
- lrrc23 (leucine rich repeat containing 23)
- meig1 (meiosis/spermiogenesis associated 1)
- mettl3 (methyltransferase like 3)
- ropn1l (rhophilin associated tail protein 1-like)
- rsph4a (radial spoke head component 4A)
- rsph9 (radial spoke head component 9)
- spag8 (sperm associated antigen 8)
- tekt1 (tektin 1)
- tekt3 (tektin 3)
- tekt4 (tektin 4)
- tpgs1 (tubulin polyglutamylase complex subunit 1)
- trpv1 (transient receptor potential cation channel, subfamily V, member 1)
- ttc12 (tetratricopeptide repeat domain 12)
- ttc21a (tetratricopeptide repeat domain 21A)
- ttll1 (tubulin tyrosine ligase-like family, member 1)
- ttll3 (tubulin tyrosine ligase-like family, member 3)
- yif1b (Yip1 interacting factor homolog B (S. cerevisiae))

Identifier: GO:0060285
Synonyms: cilium cell motility; microtubule-based flagellar cell motility
Parent terms: is a cilium or flagellum-dependent cell motility
Child terms with annotated genes: flagellated sperm motility (32); cilium movement involved in cell motility (39)
